Lewy body corona
Rattus norvegicus, Gene Ontology annotations

The periphery of a Lewy body. In Parkinson's disease, it contains spherical accumulations of filaments arranged in a loose, radiating array.

Identifier: GO:1990038
Parent terms: is a cellular anatomical structure; part of Lewy body
Aspect: cellular component
Evidence codes: IEA electronic annotation; ISO sequence orthology

Genes annotated directly (1):
- Fbxo7 (F-box protein 7): located in, IEA; ISO
